GO term: testosterone dehydrogenase (NADP+) activity
Species: Danio rerio
Database: Gene Ontology annotations
Description: Catalysis of the reaction: NADP+ + testosterone = NADPH + H+ + androst-4-ene-3,17-dione.
Identifier: GO:0047045
Parent terms: is a 17-beta-hydroxysteroid dehydrogenase (NADP+) activity
Aspect: molecular function
Evidence codes: IBA biological aspect of ancestor; IEA electronic annotation

Genes annotated directly (1):
- hsd17b3 (hydroxysteroid 17-beta dehydrogenase 3): enables, IEA; IBA
